GO term: phagosome reneutralization
Species: Dictyostelium discoideum
Database: Gene Ontology annotations
Description: Any process that increases the pH of the phagosome, corresponding to a decrease in hydrogen ion concentration, as part of the process of phagosome maturation.
Identifier: GO:0044655
Synonyms: phagosomal reneutralization; phagosome pH elevation
Parent terms: is a intracellular pH elevation; part of phagosome maturation
Aspect: biological process
Evidence codes: IMP mutant phenotype

Genes annotated directly (6):
- DDB_G0267948 (hypothetical protein): involved in, IMP PMID:23369714
- DDB_G0283355 (hypothetical protein): involved in, IMP PMID:23369714
- DDB_G0288569 (hypothetical protein): involved in, IMP PMID:23369714
- DDB_G0292878 (hypothetical protein): involved in, IMP PMID:21606208
- lmpA (lysosomal integral membrane glycoprotein): involved in, IMP PMID:30054386
- myoB (class I myosin): acts upstream of or within, IMP PMID:22008230
